Organism: Mus musculus
Source: Enrichr library MGI Mammalian Phenotype Level 4 2024
Set type: genes associated with a phenotype
Resource: http://www.informatics.jax.org/

Genes (17):
Apela, Arhgdia, Bcl2, Cfh, Clic5, Crim1, Fas, Fbln1, Gdnf, Lama5, Lmx1b, Nos3, Notch2, Nphs2, Rrm2b, Stox1, Vegfa

Gene list: Abnormal Glomerular Capillary Endothelium Morphology MP:0011453
